abnormal macrophage chemotaxis
Mus musculus, Mouse Genome Informatics, Mammalian Phenotype annotations of single-gene genotypes

anomaly in the accumulation of macrophages in a specific location in response to a wide variety of substances released at the sites of inflammatory reactions

Identifier: MP:0010760
Synonyms: abnormal macrophage recruitment
Parent terms: is a abnormal macrophage physiology; is a abnormal leukocyte migration; is a abnormal cell chemotaxis
Child terms with annotated genes: impaired macrophage chemotaxis (41); abnormal microglial cell chemotaxis (2)

Genes whose perturbation gives this phenotype (18):
- Cd163 (CD163 antigen): Cd163<tm1(KOMP)Vlcg>/Cd163<tm1(KOMP)Vlcg> PMID:26242746
- Glb1 (galactosidase, beta 1): Glb1<tm1Jmat>/Glb1<tm1Jmat> PMID:11578847
- Ccl2 (C-C motif chemokine ligand 2): Ccl2<tm1Rol>/Ccl2<tm1Rol> PMID:16728728; Ccl2<tm1Rol>/Ccl2<tm1Rol> PMID:12151080
- Mmp28 (matrix metallopeptidase 28 (epilysin)): Mmp28<tm1Mani>/Mmp28<tm1Mani> PMID:19265166
- Mpz (myelin protein zero): Mpz<tm1Msch>/Mpz<+> PMID:11266447
- Tlr4 (toll-like receptor 4): Tlr4<Lps-d>/Tlr4<Lps-d> PMID:17403033
- Inpp5d (inositol polyphosphate-5-phosphatase D): Inpp5d<tm1Rkh>/Inpp5d<tm1Rkh> PMID:9620849; Inpp5d<tm1Rkh>/Inpp5d<tm1Rkh> PMID:10606629
- Cmklr1 (chemerin chemokine-like receptor 1): Cmklr1<tm1Dgen>/Cmklr1<tm1Dgen> PMID:19841182
- Cd36 (CD36 molecule): Cd36<tm1Mfe>/Cd36<tm1Mfe> PMID:12823473
- Fcer2a (Fc receptor, IgE, low affinity II, alpha polypeptide): Fcer2a<tm1Max>/Fcer2a<tm1Max> PMID:10508270
- Spp1 (secreted phosphoprotein 1): Spp1<tm1Blh>/Spp1<tm1Blh> PMID:10417195
- Cnn2 (calponin 2): Cnn2<tm1.2Jin>/Cnn2<tm1.2Jin> PMID:18617524
- Pon2 (paraoxonase 2): Pon2<Gt(XE661)Byg>/Pon2<Gt(XE661)Byg> PMID:16891303
- Mdk (midkine): Mdk<tm1Tmu>/Mdk<tm1Tmu> PMID:15482347
- Ifng (interferon gamma): Ifng<tm1Ts>/Ifng<tm1Ts> PMID:18353892
- Tax1bp1 (Tax1 (human T cell leukemia virus type I) binding protein 1): Tax1bp1<tm1Ktj>/Tax1bp1<tm1Ktj> PMID:18239685
- Ccr2 (C-C motif chemokine receptor 2): Ccr2<tm1Ifc>/Ccr2<tm1Ifc> PMID:9366570
- Vdr (vitamin D (1,25-dihydroxyvitamin D3) receptor): Vdr<tm1Ska>/Vdr<tm1Ska> PMID:11697802

Further genes annotated to more specific terms (38):
- Cxcr3 (C-X-C motif chemokine receptor 3)
- Plec (plectin)
- Ndrg2 (N-myc downstream regulated gene 2)
- Selp (selectin, platelet)
- Il33 (interleukin 33)
- B4galt1 (UDP-Gal:betaGlcNAc beta 1,4- galactosyltransferase, polypeptide 1)
- Csf2 (colony stimulating factor 2 (granulocyte-macrophage))
- Gpr132 (G protein-coupled receptor 132)
- Lgals3 (lectin, galactose binding, soluble 3)
- Ptn (pleiotrophin)
- Foxo6 (forkhead box O6)
- Itgb3 (integrin beta 3)
- Il4ra (interleukin 4 receptor, alpha)
- Ptges (prostaglandin E synthase)
- Cdkn1a (cyclin dependent kinase inhibitor 1A)
- Traf3ip2 (TRAF3 interacting protein 2)
- Rel (Rel proto-oncogene, NFKB subunit)
- Dock10 (dedicator of cytokinesis 10)
- Plau (plasminogen activator, urokinase)
- Myo9b (myosin IXb)
- Mcoln2 (mucolipin 2)
- Ccr5 (C-C motif chemokine receptor 5)
- Angptl2 (angiopoietin-like 2)
- Litaf (LPS-induced TN factor)
- Rock1 (Rho-associated coiled-coil containing protein kinase 1)
- Plgrkt (plasminogen receptor, C-terminal lysine transmembrane protein)
- Ptk2b (PTK2 protein tyrosine kinase 2 beta)
- Mmp7 (matrix metallopeptidase 7)
- Flt1 (FMS-like tyrosine kinase 1)
- Itga4 (integrin alpha 4)
- Csf1 (colony stimulating factor 1 (macrophage))
- Trpv2 (transient receptor potential cation channel, subfamily V, member 2)
- Pik3cg (phosphatidylinositol-4,5-bisphosphate 3-kinase catalytic subunit gamma)
- Fpr2 (formyl peptide receptor 2)
- Ninj1 (ninjurin 1)
- S100a4 (S100 calcium binding protein A4)
- Dock11 (dedicator of cytokinesis 11)
- Cx3cr1 (C-X3-C motif chemokine receptor 1)
